Organism: Escherichia coli K-12
Source: Gene Ontology annotations
Aspect: molecular function
Evidence codes: IBA biological aspect of ancestor; IDA direct assay; IEA electronic annotation

Genes annotated directly (2):
- yegS: enables, IDA PMID:17351295; IEA
- dgkA: enables, IBA

GO term: lipid kinase activity
Catalysis of the phosphorylation of a simple or complex lipid.
Identifier: GO:0001727
Parent terms: is a kinase activity
Child terms with annotated genes: ATP-dependent diacylglycerol kinase activity (2)
